cardiac ischemia
Mus musculus, Mouse Genome Informatics, Mammalian Phenotype annotations of single-gene genotypes

inadequate blood flow to the heart; may cause infarction and is usually caused by coronary artery disease

Identifier: MP:0004120
Synonyms: cardiac ischaemia
Parent terms: is a abnormal coronary circulation

Genes whose perturbation gives this phenotype (3):
- Lama4 (laminin, alpha 4): Lama4<tm1Ktry>/Lama4<tm1Ktry> PMID:16204254
- Lepr (leptin receptor): Lepr<db>/Lepr<db> PMID:12540618
- Vegfa (vascular endothelial growth factor A): Vegfa<tm1Pec>/Vegfa<tm1Pec> PMID:10229225
